# ZG-10

Organism: Homo sapiens
Source: KEA3, KinomeScan library
Content: kinases bound by a drug in KINOMEscan assays

Kinases bound (100):
BMPR1B, PGFRA, TNK1, HIPK3, PLK3, PIP5K1C, CDK7, MP2K5, PIP5K1A, TYK2, AURKB, TAOK1, MKNK1, TBK1, MAP4K4, MP2K6, DYRK1A, MAPK15, CLK1, STK17A, BMP2K, EIF2AK2, RIOK2, MAPK8, ROCK1,
MAP3K7, BMPR2, JAK3, PIK3CG, NEK5, CLK2, CSNK1D, CDKL2, NEK9, ROCK2, MYLK4, GSK3A, MKNK2, STK16, NUAK2, IRAK1, AURKA, TNIK, STK17B, VGFR2, PGFRB, HIPK4, SRPK1, PAK6, AAK1,
DYRK1B, VGFR1, NEK3, HIPK1, PLK4, FLT3, IRAK4, KIT, GAK, ANKK1, MAPK4, NEK2, AURKC, IRAK3, SYK, CSNK2A2, DYRK2, TGFBR2, EPHB6, ERK3, JAK2, NEK7, SRPK3, MAP4K2, KC1G1,
MARK4, MP2K4, PI42C, CLK4, MK09, CSNK1A1, RIOK3, CDKL3, MAP3K19, RIPK1, GRK4, MAPK10, CSNK2A1, MP2K3, TAOK3, RIPK4, CDKL1, MINK1, HIPK2, JAK1, ABL1, NEK6, CAMKK2, CIT, RIOK1
